SEC31A
Homo sapiens, miEAA, NPInter precursor

microRNAs (6):
hsa-mir-107, hsa-mir-26a-1, hsa-mir-320a, hsa-mir-421, hsa-mir-448, hsa-mir-6766
